# Toxoplasmosis, Cerebral

Organism: Homo sapiens
Source: Enrichr library DisGeNET
Set type: genes associated with a disease
Resource: https://www.disgenet.org

Genes (9):
- CD40LG (CD40 ligand)
- GFAP (glial fibrillary acidic protein)
- GNE (glucosamine (UDP-N-acetyl)-2-epimerase/N-acetylmannosamine kinase)
- HLA-DQB1 (major histocompatibility complex, class II, DQ beta 1)
- HLA-DRB1 (major histocompatibility complex, class II, DR beta 1)
- IL6 (interleukin 6)
- IL6ST (interleukin 6 cytokine family signal transducer)
- LRPPRC (leucine rich pentatricopeptide repeat containing)
- RBM45 (RNA binding motif protein 45)
